Set: asph
Species: Homo sapiens
Database: Harmonizome dataset GeneRIF Biological Term Annotations
Description: aspartate beta-hydroxylase. This gene is thought to play an important role in calcium homeostasis. The gene is expressed from two promoters and undergoes extensive alternative splicing. The encoded set of proteins share varying amounts of overlap near their N-termini but have substantial variations in their C-terminal domains resulting in distinct functional properties. The longest isoforms (a and f) include a C-terminal Aspartyl/Asparaginyl beta-hydroxylase domain that hydroxylates aspartic acid or asparagine residues in the epidermal growth factor (EGF)-like domains of some proteins, including protein C, coagulation factors VII, IX, and X, and the complement factors C1R and C1S. Other isoforms differ primarily in the C-terminal sequence and lack the hydroxylase domain, and some have been localized to the endoplasmic and sarcoplasmic reticulum. Some of these isoforms are found in complexes with calsequestrin, triadin, and the ryanodine receptor, and have been shown to regulate calcium release from the sarcoplasmic reticulum. Some isoforms have been implicated in metastasis. [provided by RefSeq, Sep 2009] (NCBI Entrez Gene Database, 444)
Set type: biological term
Association: gene-biological term associations from literature-supported statements describing functions of genes
Measurement: association by literature curation

Genes (3):
- ASPH (aspartate beta-hydroxylase)
- ORAI1 (ORAI calcium release-activated calcium modulator 1)
- STIM1 (stromal interaction molecule 1)
